Set: nucleosome
Species: Homo sapiens
Database: Harmonizome dataset GeneRIF Biological Term Annotations
Description: A complex comprised of DNA wound around a multisubunit core and associated proteins, which forms the primary packing unit of DNA into higher order structures. (Gene Ontology, GO_0000786)
Set type: biological term
Association: gene-biological term associations from literature-supported statements describing functions of genes
Measurement: association by literature curation

Genes (91):
NELFB ESRRA H4C16 HMGN1 SSRP1 RCC1 PCNA COPS2 MTCH1 SET ZPBP2 CBX1 KRAS HAT1 H2BC1 NAP1L4 CTCF CHD1L SMARCA5 TSPY1 GZMA INO80 IL12A ATXN10 NFYA
NUCLEOLIN H2AC20 PHF6 NAP1L2 CENPA EP300 PLG ANP32E SETD2 HBB NPM1 MSH6 RUVBL1 H19 HMGA2 PARP1 H2AX RNF2 ASF1B ZMYND8 UHRF1 NME1 RUVBL2 CHD4 MBD4
HMGN5 DOT1L H3-3A CHAF1B NFYB HIRA NPM2 H3-4 ACTR8 TP53 PIM1 DGKZ H1-1 PAF1 MBD3 H3C14 HJURP NAP1L1 FEN1 HMGB1 HMGB2 RNF168 MYC CHD7 TRIM13
MSH2 ASF1A PPARGC1A RAD51 NFYC SALL4 NASP TERF1 NPM3 SMARCA4 FXN POLR2A LEO1 H2AZ1 NFIX EP400
